mir16
Homo sapiens, Harmonizome dataset GeneRIF Biological Term Annotations

Set type: biological term
Association: gene-biological term associations from literature-supported statements describing functions of genes
Measurement: association by literature curation

Genes (56):
ABCB1, ARL2, BAD, BCL2, BDNF, BIRC5, BMI1, CAPRIN1, CHEK1, CHUK, CXCL8, E2F1, ELAVL1, GDE1, HDGF, HMGA1, HMGA2, IFNG, IGF1R, IL17A, MIR124-1, MIR124-2, MIR124-3, MIR132, MIR146A,
MIR155, MIR15A, MIR15B, MIR16-1, MIR16-2, MIR181A1, MIR196A1, MIR21, MIR222, MIR223, MIR26A1, MIR26B, MIR29B1, MIR29B2, MIRLET7A1, NCOR2, NFKB1, PPM1D, PTGER2, PTGER4, PTGS2, RELA, SCNN1B, SLC6A4, TLR4,
TNF, TP53, VEGFA, WEE1, WNT4, ZYX
